Organism: Rattus norvegicus
Source: Rat Genome Database Pathway Ontology annotations
Evidence codes: IMP mutant phenotype; ISO sequence orthology; TAS traceable author statement

Genes annotated directly (12):
- Mtus1 (microtubule associated scaffold protein 1): ISO PMID:20889352
- Agt (angiotensinogen): IMP PMID:16286564; TAS PMID:16286568; ISO PMID:22949090
- Gnai3 (G protein subunit alpha i3): ISO PMID:22949090
- Ptpn6 (protein tyrosine phosphatase, non-receptor type 6): ISO PMID:18804122
- Gnai2 (G protein subunit alpha i2): ISO PMID:22949090
- Cnksr1 (connector enhancer of kinase suppressor of Ras 1): ISO PMID:20889352
- Agtr2: TAS PMID:10977869; ISO PMID:22949090
- Erbb3 (erb-b2 receptor tyrosine kinase 3): ISO PMID:20889352
- Slc9a6 (solute carrier family 9 member A6): ISO PMID:20889352
- Zbtb16 (zinc finger and BTB domain containing 16): ISO PMID:20889352
- Timp3 (TIMP metallopeptidase inhibitor 3): ISO PMID:20889352
- Dusp1 (dual specificity phosphatase 1): TAS PMID:18804122

Pathway: angiotensin II signaling pathway via AT2 receptor
Angiotensin II signaling through the angiotensin type 2 receptor (AT2) is less well understood and rather controversial. It appears to counteract AT1 receptor function and promote apoptosis. Alternatively, it may complement the effects of AT1 receptor with deleterious consequences in cardiac pathologies. AT2 receptor appears to function in a G-protein dependent as well as independent manner.
Identifier: PW:0000528
Parent terms: is a angiotensin II signaling pathway
